Set: Laryngeal Dystonia
Species: Homo sapiens
Database: Harmonizome dataset DisGeNET Gene-Disease Associations
Link: https://www.disgenet.org/browser/0/1/0/C1963946
Set type: disease
Association: gene-disease associations curated from genetic association studies
Measurement: genetic association by data aggregation from genome-wide association and other genetic association studies

Genes (16):
- PDGFB (platelet derived growth factor subunit B)
- TOR1A (torsin family 1 member A)
- DRD1 (dopamine receptor D1)
- GNAS (GNAS complex locus)
- THAP1 (THAP domain containing 1)
- TUBB3 (tubulin beta 3 class III)
- TUBB4A (tubulin beta 4A class IVa)
- STX16 (syntaxin 16)
- PRKRA (protein activator of interferon induced protein kinase EIF2AK2)
- FTL (ferritin light chain)
- PRRT2 (proline rich transmembrane protein 2)
- KMT2B (lysine methyltransferase 2B)
- KCTD17 (potassium channel tetramerization domain containing 17)
- COL6A3 (collagen type VI alpha 3 chain)
- PPP2R2B (protein phosphatase 2 regulatory subunit Bbeta)
- GNAL (G protein subunit alpha L)
